AP000462.1
Homo sapiens, miEAA, NPInter precursor

microRNAs (3):
hsa-mir-194-2, hsa-mir-6838, hsa-mir-107
